Organism: Mus musculus
Source: Enrichr library JASPAR PWM Mouse 2025
Set type: genes with a predicted binding motif of a transcription factor near the promoter
Resource: https://jaspar.elixir.no/

Genes (2499):
2510039O18Rik, A1bg, A1cf, A3galt2, Aadacl3, Aadacl4, Aasdhppt, Abca6, Abca7, Abca9, Abcb1b, Abcb5, Abcc12, Abcc2, Abcf1, Abitram, Acaca, Acad10, Acads, Acbd5, Ccr9, Ackr3, Acot1, Acot13, Acot9,
Acsm3, Acsm4, Actbl2, Actl6a, Actr6, Actrt1, Actrt3, Acyp2, Adad2, Adam20, Adam28, Adam29, Adam30, Adam7, Adamts16, Adamts9, Adar, Adat1, Adck2, Adcy10, Adcyap1, Add3, Adgrf4, Adgrf5, Adgrl3,
Adh7, Adhfe1, Adm2, Adora3, Adra1a, Aen, Afg2b, Aga, Agl, Agr2, Agr3, Agtpbp1, Agtr1a, Ahcyl2, Ahsp, Aida, Aifm2, Ak4, Akap13, Akap14, Akap17a, Aknad1, Akr1b10, Akr1e1, Akt2,
Alas2, Alcam, Aldh1a1, Aldh4a1, Alg1, Alg13, Alg9, Alkal1, Alkbh1, Alkbh8, Alms1, Aloxe3, Alpk1, Alpk3, Alyref, Amigo1, Ampd3, Amtn, Anapc1, Anapc7, Ang, Angptl3, Ankar, Ankle1, Ankle2,
Ankra2, Ankrd22, Ankrd29, Ankrd31, Ankrd34b, Ankrd34c, Ankrd37, Ankrd49, Ankrd55, Ankrd65, Anks4b, Ankub1, Ano3, Ano6, Anp32b, Anxa1, Anxa10, Anxa13, Aoc1, Aoc3, Ap1b1, Ap1s3, Ap2m1, Ap2s1, Ap4e1,
Ap4s1, Apba3, Aplf, Apobec1, Apobec2, Apol7a, Aqp4, Aqr, Arap2, Areg, Arfgap1, Arfgef3, Arg2, Arhgap18, Arhgap30, Arhgap6, Arhgap9, Arhgef2, Arhgef33, Arid5b, Arl11, Arl13a, Arl4d, Armc7, Armc9,
Armcx1, Armcx4, Arpc2, Arsg, Arsk, Artn, Asb5, Ascl3, Asic3, Asic5, Aspscr1, Astl, Asxl1, Asxl2, Atat1, Atf6b, Atf7ip, Atg14, Atg4a, Atg7, Atic, Atoh7, Atp10b, Atp11c, Atp23,
Atp5f1a, Atp5mc2, Atp5mk, Atp6ap2, Atp6v0a2, Atp6v0d2, Atp6v1h, Atp8b4, Aurkaip1, Aurkb, Aven, Azgp1, B3galt2, B3galt9, B3glct, B3gnt8, Baat, Bace1, Banf2, Bank1, Bbs4, Bche, Bckdk, Bcl11b, Bcl2,
Bcl2l2, Bcl7a, Bclaf1, Bclaf3, Bco2, Bdp1, Bend3, Bfar, Bhlhe22, Bhlhe41, Bhmt, Birc2, Birc6, Bltp3a, Bltp3b, Bmp10, Bmp5, Bmx, Bnip3, Bop1, Borcs5, Borcs7, Borcs8, Bpifa1, Bpifa3,
Bpifc, Bpnt1, Brca2, Brcc3, Brdt, Bri3bp, Bricd5, Brip1, Brms1l, Bsph1, Btaf1, Btbd10, Btbd6, Btf3l4, Bub1, Bub3, Bud13, C1d, C1galt1c1, C1qbp, C1ql2, C1qtnf7, C3ar1, C4bp, C8a,
Ca13, Ca2, Cabin1, Cables1, Cabs1, Cacna1d, Cacna2d3, Cacnb3, Cacng3, Cadps2, Calb1, Caln1, Camk4, Capn7, Capstert, Capza1, Cpb2, Cpb1, Cask, Casp12, Casp3, Castor1, Catsperb, Catspere1, Ccdc107, Ccdc112,
Ccdc148, Ccdc169, Ccdc171, Ccdc172, Ccdc174, Ccdc178, Ccdc179, Ccdc180, Ccdc181, Ccdc184, Ccdc188, Ccdc198, Ccdc201, Ccdc33, Ccdc61, Ccdc70, Ccdc97, CCL21, CCL23, Ccl5, Ccl7, Ccn6, Ccnb1ip1, Ccnb2, Ccnb3,
Ccnd1, Ccndbp1, Ccng2, Ccnl2, Ccnt1, Ccp110, Ccr1, Ccr3, Ccr5, Cct3, Cct6a, Cd160, Cd163, Cd200r1, Cd209a, Cd209b, Cd247, Cd300lf, Cd320, Cd38, Cd47, Cd53, Cd55, Cd79a, Cdc14a,
Cdc16, Cdc25a, Cdc25c, Cdc5l, Cdc6, Cdca7, Cdh12, Cdh15, Cdh19, Cdh9, Cdk10, Cdk12, Cdk2ap1, Cdk5r2, Cdon, Ceacam18, CEACAM21, Cenpa, Cenpc1, Cep192, Cep57l1, Cep72, Cep78, Cerkl, Cers1,
Cers6, Ces1g, CES2, Cetn2, Cfap126, Cfap144, Cfap210, Cfap44, Cfap52, Cfap95, Cfhr1, Chaf1a, Champ1, Chchd2l2, Chchd4, Chga, Chia1, Chic1, Chl1, Chmp6, Chordc1, Chrm2, Chrna1, Cimip2a, Cip2a,
Cipc, Ciroz, Ckap5, Clasp1, Clasp2, CLCA4, Cldn10, Cldn16, CLDN34, Cldn6, Clec12a, Clec16a, Clec1b, Clec2d, CLEC4C, Clint1, Clrn1, Clrn2, Clrn3, Clta, Clybl, Cmc4, Cmklr2, Cmtm6, Cmtr1,
Cnbd1, Cnep1r1, Cnga1, Cnga3, Cnih1, CNTNAP3C, Coa7, Col1a2, Colec12, Commd1, Commd10, Commd3, Commd5, Copa, Copb1, Cops2, Cops3, Cops6, Cops8, Copz1, Copz2, Coq2, Coro1a, Cox11, Cox16,
Cox7a2, Cox7b2, Cp, Cpa2, Cpa5, Cpne2, Cpne4, Cpq, Cpvl, Cpxcr1, Cradd, Crebzf, Crisp1, Crisp2, Crisp3, Crnn, Crx, Cryab, Crygc, Cs, Csf2, Csmd3, Csn1s1, Csnk2a2ip, Csrp3,
Cst3, Csta1, Cstf2t, CTAG1B, Ctnnb1, Ctnnd1, Ctps2, Ctr9, Ctrb1, Ctxn2, Cul1, Cul5, Cul9, Cwc22, Cwf19l2, Cxcl10, Cxcl13, Cxcl3, Cxcr6, Cxxc1, Cxxc4, Cyb5a, Cyb5r1, Cybb, Cylc1,
CYP2A7, CYP2C18, CYP3A5, CYP4F12, CYP4F2, Cyp7a1, Czib, D630045J12Rik, Dad1, Dalrd3, Dand5, Dars2, Daw1, Dbf4, Dbnl, Dbr1, Dck, Dclk2, Dclre1a, Dcn, Dcp1b, Dcstamp, Dctn6, Dcun1d1, Ddi1,
Ddit4l, Ddx11, Ddx18, Ddx52, Ddx59, Ddx60, Defa6, DEFB105B, DEFB110, DEFB113, DEFB116, DEFB118, DEFB132, DEFB135, DEFB136, Dennd10, Denr, Derl1, Dgkk, Dhrs7b, Dhrs7c, Dhrs9, Dhx29, Dhx32, Dkc1,
Dkk4, Dlc1, Dlec1, Dlk1, Dlx1, Dmac2, Dmrta1, Dmtf1, Dna2, Dnaaf10, Dnaaf6, Dnah12, Dnah14, Dnah2, DNAH7, Dnaja1, Dnajb5, Dnajc25, Dnph1, Dntt, Dohh, Dpep2nb, Dppa3, Dppa4, Dpy30,
Dr1, Drc11l, Drc8, Drd4, Drg2, Drosha, Dscam, Dscc1, Dsg1a, Dsg3, Dspp, Dtd2, Dthd1, Dtna, Dtwd2, Dtx2, Dus3l, Dusp28, Dux, Dync1i2, Dync2i1, DYNLT1, Dynlt5, Dzank1, Dzip3,
E2f2, E2f6, Ear3, Ebpl, Echdc1, Eci1, Eci2, Ecm2, Eda2r, Eef1akmt2, Eef2, Eef2k, Efcab10, Efcab14, Efcab5, Efcab9, Efhc2, Egfl7, Egr1, Eid1, Eid2, Eid2b, Eif1, Eif1ax, Eif1b,
Eif2d, Eif3b, Eif3f, Eif3i, Eif4a2, Eif4a3, Eif4ebp3, Elac1, Elapor2, Ell2, Elof1, Elovl7, Elp5, Elp6, Emc2, Emilin2, Eml6, Endod1, Enkur, Enpp3, Enpp5, Entpd4, Epb41l2, Epc1, Epcip,
Epgn, Epha3, Eppin, Eps8, Epyc, Eqtn, Ercc1, Ercc6l, Erg, Erich5, Ermap, Ermard, Ern2, Errfi1, Espl1, Esr1, Etnppl, Evi2b, Exd2, Exoc1, Exoc3, Exog, Exosc9, F2r, Fabp1,
Fabp2, Fabp5, Fabp9, Faf2, Faim, Fam117a, Fam117b, Fam131c, Fam13c, Fam151a, Fam151b, Fam170a, Fam171a1, Fam171b, Fam177a, Fam181a, Fam181b, Fam216b, Fam222b, Fam229b, Fam237a, FAM25G, Fam50b, Fam81b, FAM90A19,
Fam98b, FAM9B, Fanca, Fanci, Fancl, Far2, Farsa, Fastkd1, Fastkd2, Fastkd3, Fate1, Faxdc2, Fbf1, Fbl, Fbln7, Fbxl12, Fbxl4, Fbxo34, Fbxo43, Fbxo47, Fbxw10, Fbxw2, Fbxw20, Fcer2a, Fcrl1,
Fdcsp, Fdft1, Fen1, Fer, Fer1l5, Ferd3l, Fgd3, Fgf10, Fgf13, Fgfbp1, Flg, Fgl1, Fhit, Fibp, Fign, Filip1l, Firrm, Fkbp5, Fkbp8, Fmnl2, Fmo1, Fmo4, Fmod, Fmr1nb, Foxc2,
Foxj3, Foxn3, Foxq1, Fpgt, Fpr2, Fra10ac1, Frat1, Frk, Frmd3, Frmd7, Frmpd2, Frrs1, Fsbp, Fscb, Fshb, Fshr, Fsip1, Fstl5, Fuca1, Fundc2, FXYD6-FXYD2, Fyco1, Fyn, Fyttd1, G2e3,
Gabpa, Gabra6, Gabrr3, Gadd45gip1, Gal3st3, Galnt2, Gapt, Gart, Gast, Gata1, Gatb, Gc, Gbp2, Gbp5, Gbp6, Gca, Gcc2, Gclm, Gdap1, Get1, Ggct, Ghr, Gigyf2, Gimap1, Gimap7,
Gimd1, Ginm1, Gipc3, Gje1, Gkn1, Glb1, Glipr1, Glipr1l1, Glipr1l2, Glra2, Glul, Glyatl3, Cycs, Gm14569, Gm527, Gmps, Gnat3, Gnb4, GNG5B, Gngt1, Gnpnat1, GOLGA8G, Golph3l, Gosr1, Gp5,
Gpa33, Gpc5, Gphb5, Gpld1, Gpn1, Gpr141, Gpr143, Gpr149, Gpr156, Gpr174, Gpr18, Gpr183, Gpr21, Gpr22, Gpr65, Gpr75, GPR75-ASB3, Gpr87, Gprc5d, Gpx8, Grb14, Greb1, Grin2d, Grm5, Grxcr1,
Grxcr2, Gsap, Gsc, Gsdmc, Gspt2, Gsta5, Gstt2, GTF2H2C, GTF2IRD2B, Gtpbp1, Gtpbp10, Gusb, Gypc, Gzmb, H2ab2, H2ac4, H2al3, H2ap, H2ax, H2bc13, H2bc4, H2BW1, H3Y2, H4C15, Hacd2,
Hamp, Hao1, Hapln1, Hat1, Haus1, Haus5, Havcr1, Hax1, Hbq1a, Hbs1l, Hc, Hcfc2, Hdac9, Hdgf, Hdhd5, Hemk2, Heph, Hif1an, Hint1, Hipk4, Hjurp, HLA-DMB, Hltf, Hmgcs1, Hmgn5,
Hmgxb4, Hmmr, Hnrnpc, Homer1, Hook2, Hormad1, Hormad2, Hoxa2, Hoxa4, Hoxa9, Hoxb8, Hoxc6, Hpgd, Hpgds, Hrnr, Hs3st1, Hsbp1l1, Hsd17b11, Hsd17b3, Hsd17b4, Hsd3b1, Hspa12b, Hspb1, Hspe1, Htd2,
Htr2b, Htr2c, Htr3b, Huwe1, Ibsp, Ica1l, Ice1, Id1, Id2, Idh3a, Idi2, Ids, Ier3ip1, Ifi211, Ifi35, Ifit1bl2, Ifit2, Ifit3, Ifna7, Ifnar1, Ifnb1, Ifngr1, Ift22, Ift56, Ift81,
Igbp1, Igsf1, Igsf8, Iho1, Ikzf3, Il10, Il11ra1, Il13ra2, Il17c, Il17rd, Il1r1, Il1rapl1, Il1rl2, Il2, Il21, Il22, Il23r, Il33, Il36a, Il36b, Il5, Immp2l, Impg1, Impg2, Ina,
Inhca, Inpp4a, Ints6l, Intu, Ipo7, Iqcg, Irf5, Isca1, ISOC2, Itfg2, Itga4, Itgad, Itgav, Itgb4, Itgbl1, Itih2, Itm2c, Itpkb, Izumo4, Jade1, Jchain, Jmjd1c, Jtb, Kansl1, Kat6b,
Kbtbd6, Kbtbd8, Kcna7, Kcnab1, Kcnc1, Kcne1, Kcnh8, Kcnj13, Kcnj8, Kcnk10, Kcnk2, Kcnmb3, Kctd18, Kctd4, Kctd5, Kdelr2, Kdm4c, Kera, KHDC1L, KIAA0408, Kif13b, Kif14, Kif18a, Kif20b, Kif22,
Kif23, Kif2a, Kif4-ps, Kirrel3, Kitl, Kiz, Klhl23, Klhl24, Klhl31, Klhl6, Klk1, Klk12, Klk14, Klk6, Klkb1, Klrb1, Klrc1, Klrd1, Klrg1, Klrk1, Kng1, Knl1, Knstrn, Kprp, Krt28,
Krt33a, Krt39, Krtap1-4, KRTAP10-11, KRTAP13-2, KRTAP13-3, Krtap3-3, KRTAP4-12, KRTAP4-3, KRTAP4-5, KRTAP5-11, Krtap8-1, Ksr2, Kti12, Kxd1, L3mbtl4, Lair1, Lama2, Lamb3, Lamtor3, Lancl2, Laptm4b, Large2, Larp4, Lca5,
LCE7A, Ldlr, Lgals3, Lgals8, Lgalsl, Lhpp, Liat1, Lin7c, Lipc, Liph, Lipi, Lipt1, Lipt2, Lix1, Lix1l, Llgl1, Lman1, Lmbrd1, Lmna, Lmnb1, Lmod2, Lmtk2, Lnp1, Lnx1, LOC107987479,
Lonp2, LPA, Lpar2, Lpar6, Lpcat3, Lrguk, Lrif1, Lrig3, Lrrc10, Lrrc19, Lrrc20, Lrrc31, Lrrc40, Lrrc47, Lrrc59, Lrrc63, Lrrc73, Lrriq3, Lrriq4, Lrrn3, Lrrtm2, Lrrtm3, Lrtm1, Lsg1, Lsm4,
Lsm5, Lta4h, Ltf, Lum, Lurap1l, LY6S, Ly9, Ly96, Lyplal1, Lyrm2, Lyve1, Lyz1, M6pr, Mab21l1, Mad1l1, Mad2l1, Maff, Magea10, Mageb16, Mageb18, Mageb5, Mageb6-ps, MAGEC3, Magi1, Majin,
Mak16, Man2c1, Manbal, Map2k6, Map3k19, Map3k2, Map3k8, Map7d3, Map9, Mapk1ip1l, Mapre2, Marcks, Marcol, Marf1, Mars2, Mbd1, MBD3L5, Mbd4, Mbl2, Mcemp1, Mcm3ap, Mcm9, Mcts1, Mdc1, Mdfic2,
Mdh1b, Mdm4, Med11, Med12, Med16, Med19, Med23, Med30, Medag, Mef2c, Mefv, Mei1, Melk, Mep1b, Mest, Metap1d, Mettl14, Mettl15, Mettl18, Mettl9, Mfsd12, Mgat4c, Mgst1, Mib1, Micu2,
Micu3, Mid1ip1, Milr1, Minar2, Mindy4b-ps, Miox, Mitf, MIURF, Mlh1, Mlip, Mlkl, Mmp12, Mmp13, Mmp27, Mmp3, Mmp7, Mmrn1, Mnat1, Mob1a, Mob3a, Mobp, Mocos, Mok, Morc3, Mpc1,
Mpc1l, Mpdu1, Mpeg1, Mpg, Mpo, Mpz, Mpzl1, Mre11a, Mreg, Mrgprd, Mrgprx1, Mrnip, Mroh8, Mroh9, Mrpl1, Mrpl15, Mrpl30, Mrpl32, Mrpl4, Mrpl40, Mrpl41, Mrpl54, Mrps31, Mrps35, Mms19,
Ms4a12, Ms4a5, MS4A6A, Ms4a8a, Msantd5, Msrb2, Mss51, Mstn, Mterf2, Mtf2, Mtfr1, Mtfr2, Mtg1, Mtg2, Mthfd2, Mtmr6, Mtnr1a, Mto1, Mtrex, Mtrr, Mttp, Mug2, Mul1, Musk, Myb,
Mybbp1a, Mycbp, Myh14, Myh15, Mynn, Myo15a, Myo5b, Myo5c, Myot, Myrfl, N4bp2, Naa25, Nabp2, Naf1, Nampt, Nanos2, Nans, Nars1, Nat8, Naxd, Nbdy, Ncam1, Ncmap, Ncr1, Ndc1,
Nde1, Ndel1, Ndn, Ndst3, Ndufa12, Ndufa3, Ndufaf1, Ndufaf6, Ndufb1, Ndufb11, Ndufs4, Nedd4l, Nedd9, Nek1, Neu3, Neu4, Neurod1, Neurod6, Nfat5, Nfatc4, Nrf1, Nherf4, Nhlh2, Nhlrc1, Nhlrc2,
Nif3l1, Nipal4, Nipsnap3a, Nit2, Nkap, Nkiras1, Nlgn1, Nlk, Nlrp14, Nlrp4e, Nlrp9b, Nme6, Nme9, Nmnat2, Nop10, Nop58, Nox1, Nox4, Noxred1, Npffr2, Npr2, Nptx2, Npvf, Nr1i3, Nr2c2ap,
Nr2e3, Nr2f2, Nr6a1, Nrsn1, Nsdhl, Nsun5, NT5C1B-RDH14, Ntrk3, Nubpl, Nucks1, Nudcd2, Nudt1, Nudt13, Nudt9, Nup160, Nup205, Nup210l, Nup35, Nup43, Nusap1, Nutf2, Nxf2, Nxpe4, Nxt2, Nyap2,
Oas1b, Odam, Odr4, Ofd1, Ogfrl1, Ogn, Ogt, Oip5, Ola1, Olfm4, Olig3, Olr1, Omd, Omg, Oosp1, Opalin, Oprm1, Or10a2, Or10a3, Or10a4, Or10ad1, OR10AG1, Or10c1, Or10d3, OR10G2,
Or10g6, Or10g9, OR10H2, OR10H3, Or10j5, OR10K1, Or10q1, Or10w1, Or10x1, Or10z1, Or11g2, Or11h6, Or11h7, OR12D3, OR13C8, Or13g1, OR14A2, OR14C36, Or14j1, OR1A2, Or1b1, Or1j1, Or1j4, Or1n1, Or1q1,
Or1s2, OR2A1, Or2a12, Or2a14, Or2a25, Or2a5, Or2ag2, OR2AJ1, OR2AK2, OR2AP1, Or2d2, Or2f2, Or2h1, Or2i1, OR2J2, Or2k2, Or2l13, OR2L8, Or2t1, OR2T5, Or2t6, OR2T7, OR2T8, Or2v2, Or2w1,
Or2w3, Or2y1, Or3a1, Or4a15, OR4A16, Or4a47, Or4b1, Or4c11, Or4c12, Or4c15, OR4C16, Or4c3, OR4C45, OR4C46, OR4C5, OR4C6, Or4d1, Or4d10, Or4d2, Or4d5, Or4e1, Or4e2, Or4f15, Or4f17, OR4F29,
Or4k1, Or4k15, Or4k2, Or4k5, Or4l1, Or4n5, Or4p4, Or4q3, Or4s2, OR4X2, Or51a7, Or51b4, Or51b6, Or51f1, Or51i2, Or51m1, Or52a5, Or52e2, Or52e4, Or52e5, OR52E6, Or52j3, Or52k2, Or52n2, Or52n4,
Or52n5, Or52p1, Or52r1, Or52w1, Or56a3, Or56a4, Or56b1, Or56b2, OR56B4, OR5AC2, Or5al1, Or5an1, Or5ar1, Or5as1, Or5b12, OR5B2, Or5b3, Or5c1, Or5d14, Or5d16, Or5d18, Or5d3, OR5F1, OR5H15, Or5i1,
OR5K2, Or5k3, OR5K4, OR5L1, OR5M1, Or5m11, Or5m3, Or5m8, Or5m9, OR5P2, OR5P3, OR5T2, OR5T3, Or5v1, OR5W2, Or6c1, Or6c3, Or6c6, Or6c65, Or6c68, Or6c70, Or6c74, Or6c75, Or6c76, Or6f1,
Or6k3, Or6n1, Or6n2, Or6x1, OR7A17, OR7C2, OR7D4, OR7E24, OR7G1, OR7G2, OR7G3, Or8a1, Or8b12, Or8b3, Or8b4, Or8b8, Or8d1, Or8d2, Or8d4, OR8G3, OR8G5, OR8H3, Or8i2, Or8j3, Or8k1,
Or8k3, OR8K5, OR8U1, Or8u3, Or9g4, OR9H1, Or9i1, Or9k2, Or9q1, Or9q2, Orm2, Ormdl1, Osgin2, Osr1, Ostn, Otogl, Otop1, Otud7a, Ovch2, Ovgp1, Oxnad1, P2ry12, Pabpc1l, Pabpc6, Pakap,
Palld, Palm3, Pank3, Paox, Pappa, Pard3, Parg, Parp11, Pars2, Pate4, Patj, Patl1, Pbxip1, Pcdh10, Pcdh18, Pcdha1, Pcdha10, Pcdha12, Pcdha2, Pcdha3, Pcdha4, Pcdha5, Pcdha8, Pcdha9, Pcdhac1,
Pcdhb12, Pcdhb15, Pcdhb3, Pcdhb4, Pcdhb5, Pcdhb6, Pcdhb7, Pcdhb9, Pcdhga10, Pcdhga11, Pcdhga3, Pcdhga4, Pcdhga5, Pcdhga7, Pcdhga8, Pcdhga9, Pcdhgb1, Pcdhgb4, Pcdhgb5, Pcdhgb7, Pcdhgc3, Pcdhgc5, Pcnx1, Pcnx4, Pcyt1b,
Pdcl3, Pde6c, Pde7b, Pdhx, Pdpk1, Pdss1, Pdxp, Pdzd2, Pdzk1, Pebp4, Pecam1, Pecr, Percc1, Pex16, Pfkfb1, Pfkm, Pfn4, Pgghg, Pgm1, Pgm3, Phex, Phf10, Phf11, Phf20, Phf20l1,
Phf7, Phf8, Phospho2, Phrf1, Phyhipl, Pi4k2b, Pigk, Pigt, Pih1d2, Pik3c3, Pikfyve, Pip4p2, Pir, Pkd2l2, Pkhd1, Pkig, Pkp2, Pla2g4a, Pla2g4c, Pla2g7, Plac8, Plac8l1, Plcg2, Plekha3, Plekha8,
Plekhg3, Plin2, Plin4, Plk1, Pln, Plpp6, Plppr2, Plscr1, Plscr4, Plscr5, Plxdc2, Plxna2, Pm20d1, Pmaip1, Pmch, Pmel, Pmpcb, Pms1, Pnisr, Pnkp, PNMA6F, Pno1, Pnpla8, Pnpt1, Poglut2,
Pola1, Pole2, Polg2, Polr1b, Polr1f, Polr2g, Polr2k, Polr3c, Polr3k, Pon3, Popdc3, Pot1a, Potefam1, Pp2d1, Ppa2, Pparg, Ppbp, Ppig, Ppil4, Ppm1a, Ppm1k, Ppp1r15b, PPP1R2B, Ppp1r36, Ppp1r37,
Ppp1r3a, Ppp1r3b, Ppp1r3g, Ppp1r9a, Ppp2r2b, Ppp2r2d, Ppt1, PRAMEF7, Prdm13, Prdx4, Prepl, Prex2, Prkci, Prkcq, Prl, Prlr, Prm2, Prmt9, Prnp, Prodh2, Prox1, Prpf31, Prpf40b, Prpf8, Prps1l1,
Prr11, Prr16, Prr18, PRR23B, Prr32, Prrg4, Prss2, Prss21, Prss57, Prtg, Psat1, Psd3, Pskh1, Psma4, Psma5, Psmb2, Psmb7, Psmc3, Psmd12, Psmd3, Ptar1, Ptger3, Ptgs1, Ptgs2, Pth2r,
Ptk2, Ptp4a1, Ptprk, Ptprq, Ptrh2, Pum2, Pus10, Pxt1, Pxylp1, Pyroxd1, Pzp2, Qng1, Qtrt2, R3hcc1, R3hdm2, Rab19, Rab33b, Rab36, Rab38, Rab39b, Rabepk, Rad18, Rad21l, Rad50, Rad9b,
Raet1e, Ralyl, Ramac, Rangap1, Rap2b, Rapgef2, Rarb, Rb1cc1, Rbbp8, Rbbp9, Rbfa, Rbm12b1, Rbm17, Rbm19, Rbm22, Rbm24, Rbm27, Rbm44, Rbm8a, Rbmx2, RBMY1D, Rbpjl, Rcan1, Rcbtb2, Rd3l,
Rdh16, Rec114, Redic1, Reep2, REG1A, REG1B, Rel, Rep15, Retnlb, Rfc2, Rfc3, Rfc4, Rfesd, Rftn2, Rfx1, Rfx5, Rfxank, Rgma, Rgs18, Rgs20, Rgs21, Rhbdd2, Rhbdf2, Rhobtb1, Rhog,
Ric1, Rictor, Ring1, Riox2, Ripk2, Ripply3, Rit2, Rlig1, Rmdn1, Rmdn2, Rmi2, Rnase12, Rnaseh1, Rnd3, RNF113A, Rnf13, Rnf133, Rnf141, Rnf17, Rnf19a, Rnf227, Rnf7, Rnft2, Robo1, Robo4,
Rora, Ros1, Rp9, Rpa3, Rpgrip1, Rpl15, Rpl27, Rpl29, Rpl35, Rpl35a, Rpl36al, Rpl38, Rplp2, Rpn2, Rpp14, Rpp30, Rpp38, Rps23, Rps6ka5, Rps9, Rrm1, Rrp1b, Rsbn1l, RSPH3, Rsph4a,
Rtraf, Runx1, Ruvbl1, Rxfp1, Rxfp2, Rxrg, S100a9, S100g, S100z, Samd9l, Samsn1, Sap18, Sar1a, Sar1b, Sarnp, Sass6, Saxo1, Scaf1, Scamp2, Cd36, Scel, Scfd1, Scg2, Scg3, Scg5,
Scn1a, Scn3a, Scn4a, Scp2d1, Scrn2, Sdhaf4, Sdr9c7, Sec24a, Sec24c, Sec62, Sel1l, Sel1l2, Sele, Selenop, Selenos, Selenot, Sema3a, Sema6a, Sepsecs, Septin14, SERF1A, SERPINA3, Serpina6, SERPINB1, Serpinb10,
Serpinb11, Serpinb13, Serpinb2, SERPINB3, Serpinb6a, Serpinb7, Serpinb8, Serpinb9, Serpine3, Serpini2, Sesn3, Sfmbt2, Sfpq, Sft2d1, Sft2d3, Sgcg, Sgf29, Sgip1, Sgk1, Sgk3, SGO2, Sh2d1b1, Sh3gl2, Shld2, Shld3,
Shoc1, Siglecl1, Sipa1l3, Sirpb1a, Ska1, Ska2, Skic3, Skida1, Slc10a1, Slc10a2, Slc10a5, Slc11a2, Slc12a1, Slc12a6, Slc13a1, Slc15a5, Slc16a4, Slc16a6, Slc17a3, Slc17a6, Slc17a7, Slc19a1, Slc22a13, Slc22a14, Slc22a16,
Slc22a6, Slc22a8, SLC22A9, Slc24a4, Slc24a5, Slc25a26, Slc25a3, Slc25a38, Slc25a40, Slc25a43, Slc26a3, Slc27a2, Slc28a1, Slc28a2, Slc2a5, Slc31a2, Slc34a2, Slc35a3, SLC35E2B, Slc38a1, Slc38a11, Slc38a5, Slc39a1, Slc39a10, Slc39a12,
Slc3a1, Slc46a1, Slc51b, Slc5a2, Slc5a8, Slc6a2, Slc7a13, Slc9a4, Slc9b2, Slc9c1, SLCO1A2, SLCO1B1, Slco4a1, SLCO6A1, SLFN12L, Slitrk6, Slx9, Smarcad1, Smarcal1, Smarcd1, Smco1, Smim18, Smim30, Smim40, Smndc1,
Smox, Smpdl3a, Smpx, Smtn, Snap25, Snapc1, Snapc5, Sncaip, Snd1, Snn, Snrnp200, Snrnp25, Snrnp35, Snrnp40, Snrpd2, Snx16, Snx2, Snx3, Snx4, Snx9, Soat1, Socs6, Xdh, Sostdc1, Sowaha,
Sox6, Sp8, Spag16, Spag5, Spag6, Spam1, Spata13, SPATA31A1, SPATA31F1, Spata31h1, Spata6, Spcs3, Specc1l, Spg21, SPIN2B, Spink1, Spink13, Spink14, Spink7, Spink8, SPINK9, Spint4, Spmip1, Spmip11, Spmip2,
Spop, Sppl3, Spring1, Sptbn2, Sqle, Sqor, Srarp, Srek1ip1, Sri, Srl, Srp54a, Srpk2, Srpx2, Srsf11, Ssu72, SSX4B, ST20-MTHFS, St7l, St8sia3, Stard5, Stc1, STEAP1B, Steap3, Steep1, Stk24,
Stk31, Stk39, Stk4, Stpg2, Stpg4, Strc, Strit1, Stx11, Stx6, Stx8, Stxbp4, Stxbp5, Sucnr1, Sufu, Sulf1, Sult1b1, SULT1C4, Sult1e1, Sult2a1, Sult6b1, Sumo2, Supt3, Supt4a, Susd6, Svip,
Svs3a, Syce1, Syce2, Sycp3, Syf2, Sync, Sytl2, Sytl5, Taar1, TAAR8, Tac4, Taf15, Taf1a, Taf1b, TAF1L, Taf5, Taf7, Tafa2, Tagap, Tal1, Tamm41, Taok3, Tapbp, Tars2, TAS2R10,
TAS2R13, Tas2r139, TAS2R14, Tas2r146-ps1, Tbc1d1, Tbc1d10a, Tbc1d19, Tbc1d20, Tbc1d23, Tbc1d7, Tbca, Tbcb, Tbx22, Tcea2, Tceal6, Tceal7, Tceal8, Tceal9, Tcf7l2, Tchhl1, TCL1B, Tcp1, TCP10L, Tdo2, Tead2,
Tefm, Tek, Tenm4, Tent5d, Tes, Tespa1, Tex13d, Tex47, Tfam, Tfap2b, Tfap2d, Tfb1m, Tfeb, Tfec, Tfip11, Tfpi2, Tfpt, TGIF2LY, Tgm7, Thap2, Themis, Thnsl1, Thoc2, Thumpd2, Tie1,
Tigd4, Timd4, Timm10, Timm22, TIMM23B, Tinag, Tinagl1, Tk2, Tktl2, Tlr1, Tlr4, Tlr6, Tlr7, Tlr8, Tm4sf19, Tma16, Tmc1, Tmc2, Tmco1, Tmco2, Tmco5a, Tmed6, Tmed9, Tmem100, Tmem106b,
Tmem126a, Tmem126b, Tmem145, Tmem169, Tmem192, Tmem212, Tmem215, Tmem225, Tmem232, Tmem242, Tmem253, Tmem258, Tmem26, Tmem35a, Tmem35b, Tmem45a, Tmem62, Tmem63c, Tmem69, Tmem92, Tmigd3, Tmpo, Tmppe, Tmprss11a, Tmprss11e,
Tmprss11f, Tmprss12, Tmprss4, Tmprss5, Tmprss7, Tmt1a, Tmub2, Tmx1, Tmx2, TNFRSF10D, Tnfrsf11b, Tnfrsf19, Tnik, Tnk1, Tnk2, Tnn, Tnrc18, Tomm20l, Top1, Top3b, Topbp1, Tor1aip2, TP63, TPD52L3, Tpgs1,
Tpr, Tprg1, Tpst1, Tpte, Trappc13, Trdn, Trim16, Trim26, Trim32, Trim38, Trim43b, Trim5, Trim52, TRIM6-TRIM34, Trim69, Triml1, Triml2, Triqk, Trmt10a, Trmt10c, Trnt1, Troap, Trp53, Trp53rkb, Trpa1,
Trpc7, Trpm8, Trps1, Trrap, Trub1, Tsacc, Tsc1, Tsc22d2, Tsg101, Tsga13, Tshb, Tshr, Tshz1, Tslp, Tspan2, Tspan32, Tspo2, Tspyl1, Tspyl4, Ttc34, Ttc5, Ttr, TUBA3C, Tube1, Tulp2,
Tusc3, Tut7, Txk, Tyms, Tyr, Tyrp1, Ubac2, Ubap1, Ubap1l, Ube2a, Ube2c, Ube2d2a, Ube2v2, Ubl3, Ubl4a, Ubr1, Ubxn4, Uchl3, Uchl5, Ucma, Ugt1a7c, Ugt2a1, Ugt2a2, Ugt2a3, Ugt3a2,
Upk1b, Uqcr11, Uqcrb, Uqcrc1, Uqcrq, Ush2a, Usp2, Usp21, Usp25, Usp33, Usp48, Usp7, UTP14C, Utp15, Utp23, Uts2b, Vac14, Vamp3, Vamp4, Vdr, Vegfd, Vma21, VN1R4, VN1R5, Vnn1,
Vpreb1a, Vps29, Vps36, Vps41, Vps72, Vrk1, Vsig4, Vta1, Vwa8, Vwc2l, Vxn, Washc3, Wdr17, Wdr36, Wdr43, Wdr45, Wdr64, Wdr72, Wdr83os, Wfdc11, Wnk3, Wrap53, Wscd1, Wtap, Xbp1,
Xcl1, Xcr1, Xrn1, Yipf4, Yipf7, Ypel1, Ypel4, Ythdc1, Ythdc2, Zan, Zbbx, Zbtb22, Zc3h6, Zc3h7b, Zcchc10, Zcchc12, Zcchc17, Zcchc7, Zcchc9, Zdhhc1, Zdhhc18, Zfand6, Zfp112, Zfp143, Zfp146,
Zfp207, Zfp212, Zfp385b, Zfp46, Zfp462, Zfp474, Zfp488, Zfp536, Zfp541, Zfp57, Zfp608, Zfp638, Zfp647, Zfp652, Zfp775, Zfp800, Zfp90, Zfyve27, Zkscan1, Zkscan17, Zkscan5, Zkscan7, Zmym6, ZNF121, ZNF160,
ZNF180, ZNF23, ZNF233, ZNF25, ZNF274, ZNF317, ZNF34, ZNF398, ZNF429, ZNF45, ZNF561, ZNF582, ZNF7, ZNF724, ZNF778, ZNF780A, ZNF845, ZNF892, Znhit6, Zp3, Zranb2, Zswim8, Zwilch

Gene list: ARID3A
